Brugada syndrome 6
Xenopus tropicalis, Alliance of Genome Resources disease annotations

A Brugada syndrome that has material basis in heterozygous mutation in the KCNE3 gene on chromosome 11q13.

Identifier: DOID:0110223
Synonyms: BRGDA6
Parent terms: is a Brugada syndrome
Evidence codes: IEA electronic annotation

Associated genes (1):
- kcne3 (potassium channel, voltage gated subfamily E regulatory beta subunit 3): implicated via orthology, IEA based on KCNE3 (Hsa)
